# Cutis marmorata

Organism: Homo sapiens
Source: DisGeNET, all sources
Class: Disease or Syndrome

Score 0.1 to 0.3 (77):
- ADA2 (adenosine deaminase 2)
- ABL1 (ABL proto-oncogene 1, non-receptor tyrosine kinase)
- ACTA2 (actin alpha 2, smooth muscle)
- ADAR (adenosine deaminase RNA specific)
- AGXT (alanine--glyoxylate aminotransferase)
- CBS (cystathionine beta-synthase)
- DDX11 (DEAD/H-box helicase 11)
- DHCR7 (7-dehydrocholesterol reductase)
- ELN (elastin)
- FBN1 (fibrillin 1)
- FOXE3 (forkhead box E3)
- FLG (filaggrin)
- GUCY1A1 (guanylate cyclase 1 soluble subunit alpha 1)
- RBPJ (recombination signal binding protein for immunoglobulin kappa J region)
- LIG4 (DNA ligase 4)
- LOX (lysyl oxidase)
- SMAD3 (SMAD family member 3)
- MAT2A (methionine adenosyltransferase 2A)
- KMT2A (lysine methyltransferase 2A)
- MYD88 (MYD88 innate immune signal transduction adaptor)
- MYH11 (myosin heavy chain 11)
- MYLK (myosin light chain kinase)
- NFIA (nuclear factor I A)
- NFIX (nuclear factor I X)
- NOTCH1 (notch receptor 1)
- PIK3CA (phosphatidylinositol-4,5-bisphosphate 3-kinase catalytic subunit alpha)
- PRKG1 (protein kinase cGMP-dependent 1)
- PTEN (phosphatase and tensin homolog)
- PTPN11 (protein tyrosine phosphatase non-receptor type 11)
- RAD21 (RAD21 cohesin complex component)
- DPF2 (double PHD fingers 2)
- RPS6KA3 (ribosomal protein S6 kinase A3)
- SMARCA4 (SWI/SNF related BAF chromatin remodeling complex subunit ATPase 4)
- SMARCB1 (SWI/SNF related BAF chromatin remodeling complex subunit B1)
- SMARCC2 (SWI/SNF related BAF chromatin remodeling complex subunit C2)
- SMARCE1 (SWI/SNF related BAF chromatin remodeling complex subunit E1)
- SOX4 (SRY-box transcription factor 4)
- SOX11 (SRY-box transcription factor 11)
- TGFB2 (transforming growth factor beta 2)
- TGFB3 (transforming growth factor beta 3)
- TGFBR1 (transforming growth factor beta receptor 1)
- TGFBR2 (transforming growth factor beta receptor 2)
- RNF113A (ring finger protein 113A)
- MFAP5 (microfibril associated protein 5)
- SMC1A (structural maintenance of chromosomes 1A)
- ARID1A (AT-rich interaction domain 1A)
- SMC3 (structural maintenance of chromosomes 3)
- PTDSS1 (phosphatidylserine synthase 1)
- AKT3 (AKT serine/threonine kinase 3)
- RNASEH2A (ribonuclease H2 subunit A)
- TREX1 (three prime repair exonuclease 1)
- MORC2 (MORC family CW-type zinc finger 2)
- EXOC6B (exocyst complex component 6B)
- PDSS1 (decaprenyl diphosphate synthase subunit 1)
- NIPBL (NIPBL cohesin loading factor)
- SAMHD1 (SAM and HD domain containing deoxynucleoside triphosphate triphosphohydrolase 1)
- LARP7 (La ribonucleoprotein 7, transcriptional regulator)
- SOX18 (SRY-box transcription factor 18)
- DLL4 (delta like canonical Notch ligand 4)
- NSUN2 (NOP2/Sun RNA methyltransferase 2)
- SETD5 (SET domain containing 5)
- HDAC8 (histone deacetylase 8)
- ARID1B (AT-rich interaction domain 1B)
- ARHGAP31 (Rho GTPase activating protein 31)
- DOCK6 (dedicator of cytokinesis 6)
- IFIH1 (interferon induced with helicase C domain 1)
- FTO (FTO alpha-ketoglutarate dependent dioxygenase)
- RNASEH2B (ribonuclease H2 subunit B)
- UBA5 (ubiquitin like modifier activating enzyme 5)
- RNASEH2C (ribonuclease H2 subunit C)
- TBCK (TBC1 domain containing kinase)
- ARL6IP6 (ARF like GTPase 6 interacting protein 6)
- ARID2 (AT-rich interaction domain 2)
- EOGT (EGF domain specific O-linked N-acetylglucosamine transferase)
- CCDST (cervical cancer associated DHX9 suppressive transcript)
- STING1 (stimulator of interferon response cGAMP interactor 1)
- NPHP3-ACAD11 (NPHP3-ACAD11 readthrough (NMD candidate))

Score below 0.1, mostly text-mined (3):
- HLA-DPB1 (major histocompatibility complex, class II, DP beta 1)
- PLG (plasminogen)
- ARHGAP31 (Rho GTPase activating protein 31)

UMLS: C0263401
